# SMAD1 (SMAD family member 1)

Organism: Homo sapiens
Source: ChEA3 tissue library, cervix
Content: genes co-expressed with the factor in samples of this tissue

Co-expressed genes (300):
RP11-1277A3.2, RPL23AP1, AC092835.2, ENPP7P4, CCL27, PTPRQ, HLA-J, RP11-353N4.5, RP11-50E11.2, RP11-119D9.4, RPL23AP34, ENO4, RP4-631H13.6, RP11-157L3.6, RP11-346J10.2, RP13-726E6.2, ETNK2, PDZK1P1, MRPS31P4, FAM86HP, RP11-77K12.5, NKD1, ANKRD20A5P, RTL1, CSPG4P11,
WEE2, BP-2171C21.2, AC012501.3, RP11-453E17.3, RP5-1173I20.1, PFN1P10, THBS4, PTCHD3P1, RP11-204M4.2, NKAPP1, ERLEC1P1, UBE2Q2P16, RPSAP41, TNNI3K, RP11-166N6.3, RP13-33H18.1, UGT2B7, ULK4P3, C1QTNF9, AC093724.2, GASK1A, DIRC3, REP15, ZFP90, RP11-96C23.11,
FAM90A1, AC244489.1, RP11-495P10.10, RP11-266K4.1, CA3, GLUD2, ADH1A, TP53TG3D, TPTE2P1, RP11-848P1.9, RP11-885B4.2, CD27, SMIM10L2A, CCDC196, SNX18P26, CYP4F25P, RP11-1223D19.2, BBOF1, CH17-13I23.3, CSNK2A3, CTD-2666L21.1, RP11-301M17.1, ACKR5, IQUB, TUBA3D,
LMOD1, PLAC9, GUCY2C, RASA4DP, ARSL, IGSF5, IGSF22, SPTLC1P1, FIGNL2, ERICH6, CFAP47, RP11-182J1.14, PGBD4P3, AC144568.4, LCE3D, HSD3BP5, ADH1C, DEFB109D, DPYS, TSSK1B, RP11-15B24.3, TDH, PCBP3, RP11-262H14.11, LINC02881,
TMEM191A, ACSM1, TPBGL, TRIL, RP11-522B15.6, FAM90A2P, RP11-369J21.13, NTF3, ADAMTS19, AC213203.1, ACSM5, GPAA1P1, LGR5, LINC03124, AC055876.1, TMEM191B, TEX26, CSPG4P5, NPPA, RP11-574E24.3, H3-7, RP11-23J9.7, AC007875.2, DES, RFLNA,
HMGN2P15, RP11-307N16.6, AC010547.9, FXYD6, MIPEPP3, ADAD2, RP11-206L10.8, SMURF2P1, CALCB, KRTAP5-2, CILP, SMIM10L2B, SAA2-SAA4, AP002884.2, BMS1P21, RP11-844P9.2, RIMBP2, AC096579.13, H3P4, PFN1P4, RP11-84A14.6, TRIM26BP, MTTP, SYT14P1, RP11-141C7.2,
NUS1P2, RP11-17M15.2, FAM86FP, CDR1, OR2A1, LINC02572, OR7E101P, RP11-343C2.9, KRTDAP, RP11-404P21.9, RP11-848G14.2, PKHD1L1, SIGLEC6, MUC22, ZNF705A, DEFB109A, LDC1P, MYCN, TSPEAR, ZNF727, GOLGA8M, CRNN, PNOC, RP11-382B18.5, CDX1,
RP11-65B7.2, NRXN1, TEX21P, CADM3, CFAP99, SHISA6, RP11-508N22.9, MUC3A, AC016582.2, ASXL3, OR52V1P, GLUD1P2, CLVS2, MGAM2, RP11-211N8.3, RP11-73B2.6, CEACAM20, IGKJ2, FAM3D, RSU1P3, ACR, PRSS2, RP11-1280N14.3, AF011889.5, RP11-123K3.4,
RP11-81A22.5, DSG1, CYP4F24P, REG3A, IDSP1, SPDYE18, IGKJ1, CTD-2285G11.1, TRGV1, PRAC2, ANTXRLP1, RNF186, CTD-2313N18.7, DEFB109B, AC023908.1, FAM238A, ACSM5P1, PGAM2, UGT2A3, TRBV27, RP11-236F9.2, UBE2Q2P6, KRT1, HCG22, MRPL35P3,
RP11-113C12.4, FAM90A26, OR5BT1P, RP11-231C14.6, PRSS51, FXYD6-FXYD2, PARP4P3, ABCB1, MRPL42P4, AL365273.1, RP11-119J18.1, MS4A15, PTP4A1P6, TMC3, RP11-433C9.3, PPP1R2P2, RAB44, MYBPC1, CCDC179, RP11-303G3.6, CLDN34, SIGLEC17P, DLGAP2, ACOT6, MUCL3,
GPR79P, AC131097.4, UBE2Q2P11, RP11-402G3.5, SBSN, TMEM238L, RFPL1, ADGRF5, STAB2, ZNF729, RGS5, SCGB2A2, GDF7, AC005779.2, EVX1, SAA1, RP11-478C6.2, GS1-259H13.13, MYO1H, RP11-613H2.1, RP11-343C2.7, FXYD2, CTD-2547E10.6, INHCAP, AC004381.8,
OR5BA1P, AKAP17BP, GCSHP3, FAM91A3P, AC090958.5, FOXD3, RP11-74M13.5, PDE4DIPP4, IGKJ4, GRIFIN, RP11-481L19.3, ANKRD62P1, OR5BK1P, RP13-210D15.4, CH17-385C13.2, PFN1P3, GLUD1P6, YWHAEP7, RP11-1036E20.7, FAM187B2P, RP1-131F15.2, RP11-100G15.10, ITLN2, FER1L6, IFITM4P
